# Hematopoietic Stem Cell Differentiation Homo sapiens WP2849

Organism: Homo sapiens
Source: Enrichr library WikiPathways 2016
Set type: genes taking part in a curated pathway
Resource: http://www.wikipathways.org/index.php/Download_Pathways

Genes (47):
- ABO (ABO, alpha 1-3-N-acetylgalactosaminyltransferase and alpha 1-3-galactosyltransferase)
- ACVR1B (activin A receptor type 1B)
- CBFA2T3 (CBFA2/RUNX1 partner transcriptional co-repressor 3)
- CSF1 (colony stimulating factor 1)
- CSF2 (colony stimulating factor 2)
- CSF3 (colony stimulating factor 3)
- CXCR4 (C-X-C motif chemokine receptor 4)
- EPO (erythropoietin)
- FLI1 (Fli-1 proto-oncogene, ETS transcription factor)
- FOS (Fos proto-oncogene, AP-1 transcription factor subunit)
- GATA1 (GATA binding protein 1)
- GATA2 (GATA binding protein 2)
- GP9 (glycoprotein IX platelet)
- GYPA (glycophorin A (MNS blood group))
- IKZF1 (IKAROS family zinc finger 1)
- IL1A (interleukin 1 alpha)
- IL1B (interleukin 1 beta)
- IL3 (interleukin 3)
- IL5 (interleukin 5)
- IL6 (interleukin 6)
- ITGA2B (integrin subunit alpha 2b)
- ITGB3 (integrin subunit beta 3)
- KCNH2 (potassium voltage-gated channel subfamily H member 2)
- KITLG (KIT ligand)
- KLF1 (KLF transcription factor 1)
- LMO2 (LIM domain only 2)
- LOC100506403 (uncharacterized LOC100506403)
- LYL1 (LYL1 basic helix-loop-helix family member)
- MIR130A (microRNA 130a)
- MIR16-1 (microRNA 16-1)
- MIR181A1 (microRNA 181a-1)
- MIR221 (microRNA 221)
- MIR223 (microRNA 223)
- MIR3074 (microRNA 3074)
- MXI1 (MAX interactor 1, dimerization protein)
- MYB (MYB proto-oncogene, transcription factor)
- NCKAP1L (NCK associated protein 1 like)
- NFATC2 (nuclear factor of activated T cells 2)
- NFE2 (nuclear factor, erythroid 2)
- NOTCH1 (notch receptor 1)
- RIOK3 (RIO kinase 3)
- RUNX1 (RUNX family transcription factor 1)
- SPI1 (Spi-1 proto-oncogene)
- STAT5A (signal transducer and activator of transcription 5A)
- TPO (thyroid peroxidase)
- TRIM29 (tripartite motif containing 29)
- VAV1 (vav guanine nucleotide exchange factor 1)
